# regulation of hormone secretion (GO:0046883)

Organism: Rattus norvegicus
Source: miEAA, GO Annotations indirect mature

microRNAs (1):
- rno-miR-17-5p
